Organism: Homo sapiens
Source: CellMarker 2.0
Tissue: Pituitary
Condition: normal

Marker genes (2):
- SOX2 (SRY-box transcription factor 2): experiment (PMID 35263594)
- SOX9 (SRY-box transcription factor 9): experiment (PMID 35263594)

Cell type: Stem cell, Pituitary
Cell Ontology: CL:0000034
Papers: Single nucleus transcriptome and chromatin accessibility of postmortem human pituitaries reveal diverse stem cell regulatory mechanisms. Cell reports 2022 (PMID 35263594)
